Organism: Homo sapiens
Source: miEAA, GO Annotations indirect mature

microRNAs (4):
hsa-miR-153-3p, hsa-miR-34b-3p, hsa-miR-34c-5p, hsa-miR-7-5p

microRNA set: negative regulation of dopamine uptake involved in synaptic transmission (GO:0051585)
